# positive regulation of myosin II filament assembly

Organism: Dictyostelium discoideum
Source: Gene Ontology annotations
Aspect: biological process
Evidence codes: IMP mutant phenotype

Any process that activates or increases the frequency, rate or extent of myosin II filament assembly.

Genes annotated directly (2):
- glkA (GSK family protein kinase): involved in, IMP PMID:29355521
- pdeD (beta-lactamase domain-containing protein): acts upstream of or within, IMP (part of response to cAMP) PMID:29626371

Identifier: GO:1905511
Synonyms: up regulation of myosin II filament assembly; up-regulation of myosin II filament assembly; upregulation of myosin II filament assembly
Parent terms: is a positive regulation of protein-containing complex assembly; is a regulation of myosin II filament assembly; is a positive regulation of myosin II filament organization
Regulates: positively regulates myosin II filament assembly
